# ANPR-A receptor complex

Organism: Mus musculus
Source: Gene Ontology annotations
Aspect: cellular component
Evidence codes: IEA electronic annotation

A receptor complex composed of two ANPR-A molecules and expressed in the heart atrium in mammals; it plays a major role in the regulation of blood pressure and salt-fluid volume homeostasis. Binding of the ligand AMP in response to atrial distension (high blood volume) leads to guanylate cyclase activity of the ANPR-A receptor complex, thereby elevating intracellular cGMP levels. The end result is a reduction in blood volume and, therefore, a reduction in cardiac output and systemic blood pressure.

Genes annotated directly (1):
- Npr1 (natriuretic peptide receptor 1): part of, IEA

Identifier: GO:1990620
Parent terms: is a signaling receptor complex
